Organism: Gallus gallus
Source: Gene Ontology annotations
Aspect: molecular function
Evidence codes: IEA electronic annotation

Genes annotated directly (1):
- CLN5 (ceroid-lipofuscinosis, neuronal 5): enables, IEA

GO term: bis(monoacylglycero)phosphate synthase activity
Catalysis of the reaction: 2 3-acyl-sn-glycero-1-phospho-(1'-sn-glycerol) = 3-acyl-sn-glycero-1-phospho-(3'-acyl-1'-sn-glycerol) + sn-glycero-1-phospho-(1'-sn-glycerol).
Identifier: GO:0160121
Parent terms: is a acyltransferase activity, transferring groups other than amino-acyl groups
